# NADPH dehydrogenase (quinone) activity

Organism: Sus scrofa
Source: Gene Ontology annotations
Aspect: molecular function
Evidence codes: IBA biological aspect of ancestor; IEA electronic annotation

Catalysis of the reaction: NADPH + H+ + a quinone = NADP+ + a quinol.

Genes annotated directly (1):
- RTN4IP1 (reticulon 4 interacting protein 1): enables, IBA

Genes annotated directly: enables, IEA (4):
CBR4, CBR3, VAT1, CBR1

Identifier: GO:0008753
Parent terms: is a NAD(P)H dehydrogenase (quinone) activity; is a NADPH dehydrogenase activity
